Relations of Homo sapiens RHO in MSigDB transcription factor motif sets, through Pathway Commons

RHO has its expression controlled by ESRRA; ITGAL; JUN; MAFG; NFE2L1; PITX2; ZIC1; ZIC2; ZIC3.